DOCK8-AS1
Homo sapiens, Enrichr library lncHUB lncRNA Co-Expression

Set type: genes whose expression correlates most with the named gene across public RNA-seq samples
Resource: https://amp.pharm.mssm.edu/lnchub/

Genes (100):
- ABHD14A-ACY1 (ABHD14A-ACY1 readthrough)
- ACAD11 (acyl-CoA dehydrogenase family member 11)
- ACADM (acyl-CoA dehydrogenase medium chain)
- ACMSD (aminocarboxymuconate semialdehyde decarboxylase)
- ACOT11 (acyl-CoA thioesterase 11)
- ACSM2A (acyl-CoA synthetase medium chain family member 2A)
- ACSM2B (acyl-CoA synthetase medium chain family member 2B)
- ACY1 (aminoacylase 1)
- AGMAT (agmatinase (putative))
- AGXT2 (alanine--glyoxylate aminotransferase 2)
- AK4 (adenylate kinase 4)
- ALDH6A1 (aldehyde dehydrogenase 6 family member A1)
- ARHGAP24 (Rho GTPase activating protein 24)
- ASPA (aspartoacylase)
- AXDND1 (axonemal dynein light chain domain containing 1)
- BBOX1 (gamma-butyrobetaine hydroxylase 1)
- BDH2 (3-hydroxybutyrate dehydrogenase 2)
- BHMT (betaine--homocysteine S-methyltransferase)
- BHMT2 (betaine--homocysteine S-methyltransferase 2)
- BKGD (beta-keto-L-gulonate decarboxylase)
- CLCN5 (Cl-/H+ antiporter 5)
- CLTRN (collectrin, amino acid transport regulator)
- CMBL (carboxymethylenebutenolidase homolog)
- CNDP2 (carnosine dipeptidase 2)
- CRYL1 (crystallin lambda 1)
- CRYZ (crystallin zeta)
- CTXN3 (cortexin 3)
- CUBN (cubilin)
- DAB2 (DAB adaptor protein 2)
- DMGDH (dimethylglycine dehydrogenase)
- EHHADH (enoyl-CoA hydratase and 3-hydroxyacyl CoA dehydrogenase)
- EMCN (endomucin)
- ENPEP (glutamyl aminopeptidase)
- FAM151A (family with sequence similarity 151 member A)
- FBXL5 (F-box and leucine rich repeat protein 5)
- FMO1 (flavin containing dimethylaniline monoxygenase 1)
- GATM (glycine amidinotransferase)
- GIPC2 (GIPC PDZ domain containing family member 2)
- GLYAT (glycine-N-acyltransferase)
- GLYATL1 (glycine-N-acyltransferase like 1)
- GPX3 (glutathione peroxidase 3)
- HAO2 (hydroxyacid oxidase 2)
- HOGA1 (4-hydroxy-2-oxoglutarate aldolase 1)
- KHK (ketohexokinase)
- KIAA1191 (KIAA1191)
- KL (klotho)
- LRP2 (LDL receptor related protein 2)
- MGAM (maltase-glucoamylase)
- MIOX (myo-inositol oxygenase)
- MSRA (methionine sulfoxide reductase A)
- NAT8 (N-acetyltransferase 8 (putative))
- NOX4 (NADPH oxidase 4)
- NPHP3-ACAD11 (NPHP3-ACAD11 readthrough (NMD candidate))
- NPHS2 (NPHS2 stomatin family member, podocin)
- NPR3 (natriuretic peptide receptor 3)
- PBLD (phenazine biosynthesis like protein domain containing)
- PCK1 (phosphoenolpyruvate carboxykinase 1)
- PDZK1 (PDZ domain containing 1)
- PDZK1IP1 (PDZK1 interacting protein 1)
- PEPD (peptidase D)
- PREPL (prolyl endopeptidase like)
- PRODH2 (proline dehydrogenase 2)
- PTH1R (parathyroid hormone 1 receptor)
- RAB11FIP3 (RAB11 family interacting protein 3)
- RBP5 (retinol binding protein 5)
- RNF212B (ring finger protein 212B)
- SHMT1 (serine hydroxymethyltransferase 1)
- SLC12A3 (solute carrier family 12 member 3)
- SLC13A3 (solute carrier family 13 member 3)
- SLC16A12 (solute carrier family 16 member 12)
- SLC16A4 (solute carrier family 16 member 4)
- SLC16A9 (solute carrier family 16 member 9)
- SLC17A1 (solute carrier family 17 member 1)
- SLC22A11 (solute carrier family 22 member 11)
- SLC22A12 (solute carrier family 22 member 12)
- SLC22A13 (solute carrier family 22 member 13)
- SLC22A2 (solute carrier family 22 member 2)
- SLC22A6 (solute carrier family 22 member 6)
- SLC22A8 (solute carrier family 22 member 8)
- SLC23A3 (solute carrier family 23 member 3)
- SLC28A1 (solute carrier family 28 member 1)
- SLC34A1 (solute carrier family 34 member 1)
- SLC34A3 (solute carrier family 34 member 3)
- SLC36A2 (solute carrier family 36 member 2)
- SLC3A1 (solute carrier family 3 member 1)
- SLC47A1 (solute carrier family 47 member 1)
- SLC5A10 (solute carrier family 5 member 10)
- SLC5A12 (solute carrier family 5 member 12)
- SLC6A13 (solute carrier family 6 member 13)
- SLC6A19 (solute carrier family 6 member 19)
- SLC7A7 (solute carrier family 7 member 7)
- SLC7A9 (solute carrier family 7 member 9)
- SMIM24 (small integral membrane protein 24)
- TCN2 (transcobalamin 2)
- TINAG (tubulointerstitial nephritis antigen)
- TMEM174 (transmembrane protein 174)
- TMEM37 (transmembrane protein 37)
- UGT2B7 (UDP glucuronosyltransferase family 2 member B7)
- WDR72 (WD repeat domain 72)
- XPNPEP2 (X-prolyl aminopeptidase 2)
